Organism: Canis lupus familiaris
Source: Gene Ontology annotations
Aspect: biological process
Evidence codes: IEA electronic annotation

Genes annotated directly (2):
- ADRB3 (adrenoceptor beta 3): involved in, IEA
- SRI (sorcin): involved in, IEA

GO term: negative regulation of cardiac muscle contraction
Any process that stops, prevents, or reduces the frequency, rate or extent of cardiac muscle contraction.
Identifier: GO:0055118
Parent terms: is a negative regulation of heart contraction; is a negative regulation of striated muscle contraction; is a regulation of cardiac muscle contraction
Regulates: negatively regulates cardiac muscle contraction
